# neurofibrillary tangle assembly (GO:1902988)

Organism: Homo sapiens
Source: miEAA, GO Annotations indirect mature

microRNAs (23):
- hsa-miR-1915-5p
- hsa-miR-2276-3p
- hsa-miR-3157-3p
- hsa-miR-34c-5p
- hsa-miR-3677-5p
- hsa-miR-3926
- hsa-miR-4312
- hsa-miR-4527
- hsa-miR-4772-3p
- hsa-miR-4793-5p
- hsa-miR-4796-3p
- hsa-miR-518a-5p
- hsa-miR-520g-3p
- hsa-miR-520h
- hsa-miR-527
- hsa-miR-548q
- hsa-miR-548s
- hsa-miR-6503-5p
- hsa-miR-6741-5p
- hsa-miR-6886-3p
- hsa-miR-8063
- hsa-miR-874-3p
- hsa-miR-938
